Relations of Homo sapiens KATNA1 in MSigDB transcription factor motif sets, through Pathway Commons

KATNA1 has its expression controlled by ZBTB18.